Organism: Rattus norvegicus
Source: miEAA, NPInter mature

microRNAs (1):
- rno-miR-217-3p

microRNA set: cZRANB1
